# Regulation of Telomere Maintenance via Telomere Lengthening (GO:1904356)

Organism: Homo sapiens
Source: Enrichr library GO Biological Process 2026
Set type: genes annotated to a Gene Ontology biological process
Resource: http://www.geneontology.org/

Genes (19):
PINX1, ERCC4, TERF2, HNRNPA2B1, SMG6, DHX36, MCRS1, TERF1, NAF1, PARP1, ATM, TNKS, TINF2, SMG5, SLX1A, POT1, SLX4, TNKS2, RTEL1
